GO term: prostate gland development
Species: Mus musculus
Database: Gene Ontology annotations
Description: The process whose specific outcome is the progression of the prostate gland over time, from its formation to the mature structure. The prostate gland is a partly muscular, partly glandular body that is situated near the base of the mammalian male urethra and secretes an alkaline viscid fluid which is a major constituent of the ejaculatory fluid.
Identifier: GO:0030850
Synonyms: prostate development
Parent terms: is a reproductive structure development; is a gland development; part of urogenital system development
Child terms with annotated genes: prostate gland morphogenesis (30); prostate glandular acinus development (12); prostate gland growth (13); epithelial-mesenchymal signaling involved in prostate gland development (1); epithelial cell differentiation involved in prostate gland development (14); epithelial cell proliferation involved in prostate gland development (1)
Aspect: biological process
Evidence codes: IEA electronic annotation; IEP expression pattern; IMP mutant phenotype; TAS traceable author statement

Genes annotated directly (6):
- Sox9 (SRY (sex determining region Y)-box 9): involved in, IEP PMID:20103652; IEA
- Shh (sonic hedgehog signaling molecule): acts upstream of or within, IMP PMID:10208740; IMP (results in development of prostate gland) PMID:15013801
- Nkx3-1 (NK3 homeobox 1): involved in, IEP PMID:9142502; TAS PMID:9621431
- Trp63 (transformation related protein 63): acts upstream of or within, IMP (results in development of prostate gland) PMID:11106548
- Fkbp4 (FK506 binding protein 4): acts upstream of or within, IMP (results in development of prostate gland) PMID:17142810
- Ahr (aryl-hydrocarbon receptor): acts upstream of or within, IMP (results in development of anterior prostate gland) PMID:12151645; IMP (results in development of prostate gland dorsolateral lobe) PMID:12151645

Genes annotated directly: involved in, IEA (10):
- Hoxa10 (homeobox A10)
- Hoxa11 (homeobox A11)
- Hoxb13 (homeobox B13)
- Gli1 (GLI-Kruppel family member GLI1)
- Gli3 (GLI-Kruppel family member GLI3)
- Ptch1 (patched 1)
- Hoxa13 (homeobox A13)
- Rara (retinoic acid receptor, alpha)
- Smarcc1 (SWI/SNF related BAF chromatin remodeling complex subunit C1)
- Hoxd13 (homeobox D13)

Further genes annotated to more specific terms (34):
Rln1 Gli2 Cyp19a1 Igf1r Esr1 Notch1 Mmp2 Prlr Foxa1 Bmp4 Plaur Fgfr2 Pten Frs2 Cd44 Rxra Sfrp1 Igf1 Psap Wdr77 Ube3a Id4 Rarg Tnc Fgf10
Plag1 Fem1b Ctnnb1 Ar Nog Cyp7b1 Esr2 Stat5a Serpinb5
